# abnormality of the nasal bridge

Organism: Homo sapiens
Source: Harmonizome dataset HPO Gene-Disease Associations
Set type: phenotype
Association: gene-phenotype associations by mapping disease genes to disease phenotypes
Measurement: association by data aggregation

Abnormality of the nasal bridge, which is the saddle-shaped area that includes the nasal root and the lateral aspects of the nose. It lies between the glabella and the inferior boundary of the nasal bone, and extends laterally to the inner canthi. (Human Phenotype Ontology, HP_0000422)

Genes (478):
ABCA4, ABCC9, ACAN, ACOX1, ACSL4, ACTB, ACTG2, ACY1, ADAMTS10, ADAMTS2, ADNP, AFF2, AGA, AGL, AHDC1, AHI1, AKT1, AKT3, ALG3, ALX1, ALX3, ALX4, AMER1, AMMECR1, ANK1,
ANKH, ANTXR1, AP3B1, AP4B1, AP4E1, ARID1A, ARID1B, ARL13B, ARL2BP, ARL6, ARSB, ARSL, ARVCF, ARX, ASXL1, ATIC, ATPAF2, ATRX, B3GAT3, B3GLCT, B4GALT7, B9D1, BBIP1, BBS1, BBS10,
BBS12, BBS2, BBS4, BBS5, BBS7, BBS9, BCOR, BCR, BEST1, BMP2, BMPER, BPNT2, BRAF, BUB1B, CA4, CAMKMT, CANT1, CASK, CBL, CC2D2A, CCBE1, CCDC22, CCND2, CD96, CDHR1,
CDKN1C, CEP152, CEP290, CEP41, CEP57, CERKL, CFAP418, CHD7, CHN1, CILK1, CLP1, CLRN1, CNGA1, CNGB1, COL11A1, COL11A2, COL18A1, COL27A1, COL2A1, COL3A1, COLEC11, COMT, CPLANE1, CRB1, CREBBP,
CRKL, CRLF1, CRX, CSPP1, CTNND2, CTSD, CUL7, DCAF17, DCHS1, DDR2, DHCR24, DHCR7, DHDDS, DIS3L2, DLL3, DNMT3B, DOCK6, DOK7, DPM1, DYNC2H1, DYNC2I1, DYNC2I2, EDA, EDAR, EDN3,
EDNRB, EFEMP2, EFNB1, EIF2AK3, ERCC1, ERCC2, ERCC5, ERCC6, ESCO2, ETFA, ETFB, ETFDH, EYA1, EYS, EZH2, FAM111A, FAM161A, FAM20C, FAT4, FBN1, FBXO31, FGD1, FGF3, FGFR1, FGFR2,
FGFR3, FH, FLII, FLNA, FLNB, FOXC1, FOXG1, FOXL2, FRAS1, FREM1, FREM2, FSCN2, FTSJ1, G6PC3, GABRD, GBA1, GDF5, GJA1, GLI2, GLI3, GLUL, GNAS, GNE, GNPAT, GNPTAB,
GNS, GP1BB, GPC3, GPC6, GRIP1, GUCA1B, HBA1, HBA2, HBB, HDAC4, HDAC8, HES7, HIRA, HMGA2, HRAS, HSD17B4, HSPG2, HYAL1, IDH3B, IDUA, IFT122, IFT27, IFT80, IGBP1, IGF1R,
IMPDH1, IMPG2, INPP5E, INPPL1, INSR, IRX5, JAG1, KANSL1, KAT6B, KCNAB2, KCNE5, KCTD1, KDM5C, KIF11, KIF22, KIF7, KIFBP, KIT, KIZ, KLHL7, KMT2D, KRAS, LBR, LEMD3, LFNG,
LIG4, LINS1, LRAT, LRP2, LRP5, LRPPRC, LTBP4, LZTFL1, MAFB, MAK, MAN1B1, MAP2K1, MAP2K2, MAPK1, MECP2, MED12, MEF2C, MEGF8, MEIS2, MERTK, MESP2, METTL23, MGAT2, MGP, MID1,
MITF, MKKS, MKS1, MMP2, MYCN, MYH3, NAGA, NBN, NDE1, NDN, NDP, NECTIN1, NEK2, NEU1, NFIX, NHS, NIPBL, NOTCH2, NPHP1, NPR2, NR2E3, NRL, NSDHL, NSUN2, OFD1,
PAX1, PAX3, PCARE, PCNT, PDE4D, PDE6A, PDE6B, PDE6D, PDE6G, PDHA1, PEPD, PEX1, PEX10, PEX11B, PEX12, PEX13, PEX14, PEX16, PEX19, PEX2, PEX26, PEX3, PEX5, PEX6, PEX7,
PGAP3, PIGA, PIGL, PIGN, PIGO, PIGT, PIGV, PIK3CA, PIK3R1, PIK3R2, PITX2, PLOD1, PMM2, POLR1C, POLR1D, POMGNT1, POR, PORCN, POU1F1, PPM1B, PQBP1, PRCD, PRDM16, PREPL, PRKAR1A,
PROM1, PRPF3, PRPF31, PRPF4, PRPF6, PRPF8, PRPH2, PTCH1, PTCH2, PTEN, PTH1R, PUF60, RAB18, RAB23, RAB3GAP1, RAB3GAP2, RAB40AL, RAD21, RAF1, RAI1, RAPSN, RARB, RARS2, RB1, RBM10,
RBP3, RDH12, RECQL4, RELN, RGR, RHO, RLBP1, RMRP, ROM1, ROR2, RP1, RP2, RP9, RPE65, RPGR, RPGRIP1L, RPS6KA3, RUNX2, SAG, SATB2, SC5D, SCARF2, SDCCAG8, SEC23A, SEMA3E,
SEMA4A, SEMA5A, SEPTIN9, SETBP1, SETD5, SF3B4, SH3PXD2B, SHANK3, SHH, SHOX, SIM1, SKI, SLC12A6, SLC26A2, SLC35A2, SLC3A1, SLC7A14, SMAD4, SMARCA2, SMARCA4, SMARCAL1, SMARCB1, SMARCE1, SMC1A, SMC3,
SMOC1, SNAI2, SNAP29, SNRNP200, SNRPN, SOS1, SOST, SOX10, SOX11, SOX9, SP7, SPATA7, SRCAP, SRD5A3, STRA6, STRADA, SUFU, SUMF1, TBC1D20, TBC1D24, TBCE, TBX1, TBX2, TBX4, TBX6,
TCF4, TCOF1, TCTN1, TCTN2, TCTN3, TFAP2A, TFAP2B, TGIF1, TMEM138, TMEM216, TMEM231, TMEM237, TMEM67, TMEM70, TNNI2, TNNT3, TOPORS, TP63, TPM2, TRAPPC9, TRIM32, TRIM37, TRIP11, TRPV4, TSHB,
TTC8, TUB, TULP1, TWIST2, UBE2A, UBE3B, UFD1, UMPS, UPF3B, UQCC2, USH2A, VIPAS39, VPS13B, VPS33B, WASHC5, WDPCP, WDR35, WNT5A, WNT7A, XYLT1, ZBTB18, ZBTB24, ZDHHC9, ZEB2, ZIC2,
ZNF335, ZNF423, ZNF513

Link: http://compbio.charite.de/hpoweb/showterm?id=HP:0000422
